Organism: Danio rerio
Source: FishEnrichr library GO Molecular Function 2018
Set type: genes annotated to a Gene Ontology molecular function

Genes (13):
- polr2l (RNA polymerase II, I and III subunit L)
- polr1c (RNA polymerase I and III subunit C)
- polr1a (RNA polymerase I subunit A)
- polr2eb (RNA polymerase II, I and III subunit E, b)
- polr2k (RNA polymerase II, I and III subunit K)
- polr2h (RNA polymerase II, I and III subunit H)
- polr2f (RNA polymerase II, I and III subunit F)
- polr1b (RNA polymerase I subunit B)
- polr2ea (RNA polymerase II, I and III subunit E, a)
- polr1e (RNA polymerase I subunit E)
- polr1d (RNA polymerase I and III subunit D)
- polr1h (RNA polymerase I subunit H)
- polr1f (RNA polymerase I subunit F)

Gene list: RNA polymerase I activity (GO:0001054)
